PMC7931347-13024 2021 433 MOESM12 ESM.xlsx-UP-Perkins E Burr K Et Al
Homo sapiens, Enrichr library Rummagene signatures

Study: PMC7931347
Set type: gene sets mined from supplementary tables of open-access papers
Resource: https://rummagene.com/

Labelled up (30):
- KLHL20 (kelch like family member 20)
- CYTL1 (cytokine like 1)
- FTH1 (ferritin heavy chain 1)
- SBF2 (SET binding factor 2)
- IRAK1 (interleukin 1 receptor associated kinase 1)
- OCIAD2 (OCIA domain containing 2)
- DPP7 (dipeptidyl peptidase 7)
- PTGR1 (prostaglandin reductase 1)
- GABRQ (gamma-aminobutyric acid type A receptor subunit theta)
- CSRP1 (cysteine and glycine rich protein 1)
- ACTR3B (actin related protein 3B)
- DLK1 (delta like non-canonical Notch ligand 1)
- PTGES (prostaglandin E synthase)
- CBLN1 (cerebellin 1 precursor)
- CXCL6 (C-X-C motif chemokine ligand 6)
- SCG5 (secretogranin V)
- CEP85L (centrosomal protein 85L)
- LTBP4 (latent transforming growth factor beta binding protein 4)
- VAMP5 (vesicle associated membrane protein 5)
- NEK11 (NIMA related kinase 11)
- NMRAL1 (NmrA like redox sensor 1)
- DES (desmin)
- MYL9 (myosin light chain 9)
- GOPC (golgi associated PDZ and coiled-coil motif containing)
- CXCL5 (C-X-C motif chemokine ligand 5)
- SIGIRR (single Ig and TIR domain containing)
- PCDHGC3 (protocadherin gamma subfamily C, 3)
- HENMT1 (HEN methyltransferase 1)
- HMGCLL1 (3-hydroxy-3-methylglutaryl-CoA lyase like 1)
- ASTE1 (asteroid structure-specific endonuclease 1)
